positive regulation of protein localization to early endosome
Mus musculus, Gene Ontology annotations

Any process that activates or increases the frequency, rate or extent of protein localization to early endosome.

Identifier: GO:1902966
Synonyms: positive regulation of protein localisation in early endosome; positive regulation of protein localisation to early endosome; positive regulation of protein localization in early endosome; up regulation of protein localisation in early endosome; up regulation of protein localisation to early endosome; up regulation of protein localization in early endosome
Parent terms: is a regulation of protein localization to early endosome; is a positive regulation of protein localization to endosome
Regulates: positively regulates protein localization to early endosome
Aspect: biological process
Evidence codes: IBA biological aspect of ancestor; IEA electronic annotation; IMP mutant phenotype; ISO sequence orthology; ISS sequence or structural similarity

Genes annotated directly (11):
- Dtx3l (deltex 3-like, E3 ubiquitin ligase): involved in, IEA; ISO
- Egf (epidermal growth factor): involved in, IEA; ISO
- Egfr (epidermal growth factor receptor): involved in, ISS
- Ezr (ezrin): involved in, IBA; IEA; ISO
- Mgat3 (mannoside acetylglucosaminyltransferase 3): acts upstream of or within, IMP (positively regulates protein localization to early endosome) PMID:25592972
- Msn (moesin): involved in, IBA; IEA; ISO
- Nf2 (neurofibromin 2): involved in, IBA
- Rdx (radixin): involved in, IBA; IEA; ISO
- Rock2 (Rho-associated coiled-coil containing protein kinase 2): involved in, ISO
- Sorl1 (sortilin-related receptor, LDLR class A repeats-containing): involved in, ISS; IEA; ISO
- Vegfa (vascular endothelial growth factor A): involved in, ISO
